Organism: Homo sapiens
Source: DisGeNET, curated associations
Class: Disease or Syndrome

Associated genes (7):
- CACNA1A (calcium voltage-gated channel subunit alpha1 A): score 0.30; CTD; 1 papers
- GABRB3 (gamma-aminobutyric acid type A receptor subunit beta3): score 0.30; CTD; 1 papers
- JRK (Jrk helix-turn-helix protein): score 0.30; CTD; 1 papers
- CACNA1H (calcium voltage-gated channel subunit alpha1 H): score 0.30; CTD; 0 papers
- CACNA2D2 (calcium voltage-gated channel auxiliary subunit alpha2delta 2): score 0.30; CTD; 1 papers
- KCNK9 (potassium two pore domain channel subfamily K member 9): score 0.30; CTD; 1 papers
- EFHC1 (EF-hand domain containing 1): score 0.30; CTD; 0 papers

Disease: Absence Seizure Disorder
UMLS: C4553705
